Set: Cramp of limb
Species: Homo sapiens
Database: Enrichr library PheWeb 2019
Set type: genes mapped to variants associated with a trait
Resource: http://pheweb.sph.umich.edu/

Genes (20):
RBFOX1, C16orf95, AC020952.1, CPSF6, DNAH5, MROH2A, CDH20, ZNF506, GADL1, RAP1GAP2, DLG2, MTNR1B, ATP5PO, DOCK9, ALDH1A2, CPM, CDH11, ROR1, TRAPPC9, JPH3
